# mRNA editing complex (GO:0045293)

Organism: Homo sapiens
Source: miEAA, GO Annotations indirect mature

microRNAs (108):
- hsa-miR-101-3p
- hsa-miR-106a-5p
- hsa-miR-106b-5p
- hsa-miR-1238-3p
- hsa-miR-1252-5p
- hsa-miR-1260a
- hsa-miR-1275
- hsa-miR-1278
- hsa-miR-1295b-3p
- hsa-miR-134-5p
- hsa-miR-141-3p
- hsa-miR-144-3p
- hsa-miR-146a-3p
- hsa-miR-149-5p
- hsa-miR-150-5p
- hsa-miR-17-5p
- hsa-miR-181a-5p
- hsa-miR-183-3p
- hsa-miR-186-3p
- hsa-miR-193b-3p
- hsa-miR-193b-5p
- hsa-miR-200a-3p
- hsa-miR-204-5p
- hsa-miR-20a-5p
- hsa-miR-20b-5p
- hsa-miR-211-5p
- hsa-miR-301a-5p
- hsa-miR-301b-5p
- hsa-miR-3118
- hsa-miR-3144-5p
- hsa-miR-3164
- hsa-miR-3170
- hsa-miR-3191-5p
- hsa-miR-34a-3p
- hsa-miR-3622b-5p
- hsa-miR-3649
- hsa-miR-3661
- hsa-miR-3921
- hsa-miR-3973
- hsa-miR-4282
- hsa-miR-4287
- hsa-miR-4314
- hsa-miR-4428
- hsa-miR-4452
- hsa-miR-4480
- hsa-miR-4490
- hsa-miR-4525
- hsa-miR-4635
- hsa-miR-4641
- hsa-miR-4653-5p
- hsa-miR-4659a-3p
- hsa-miR-4659b-3p
- hsa-miR-4665-5p
- hsa-miR-4667-5p
- hsa-miR-4685-3p
- hsa-miR-4690-3p
- hsa-miR-4700-5p
- hsa-miR-4723-5p
- hsa-miR-4742-3p
- hsa-miR-4778-3p
- hsa-miR-492
- hsa-miR-4999-5p
- hsa-miR-5010-5p
- hsa-miR-504-5p
- hsa-miR-5088-3p
- hsa-miR-510-3p
- hsa-miR-5193
- hsa-miR-5197-3p
- hsa-miR-519d-3p
- hsa-miR-526b-3p
- hsa-miR-526b-5p
- hsa-miR-545-5p
- hsa-miR-548av-5p
- hsa-miR-548az-5p
- hsa-miR-548c-3p
- hsa-miR-548e-5p
- hsa-miR-548k
- hsa-miR-548n
- hsa-miR-548t-5p
- hsa-miR-5571-5p
- hsa-miR-5685
- hsa-miR-5698
- hsa-miR-615-3p
- hsa-miR-625-5p
- hsa-miR-630
- hsa-miR-631
- hsa-miR-637
- hsa-miR-652-3p
- hsa-miR-670-3p
- hsa-miR-6734-3p
- hsa-miR-6749-3p
- hsa-miR-6778-3p
- hsa-miR-6780a-3p
- hsa-miR-6808-3p
- hsa-miR-6820-3p
- hsa-miR-6832-3p
- hsa-miR-6844
- hsa-miR-6855-5p
- hsa-miR-6870-5p
- hsa-miR-6881-3p
- hsa-miR-7111-3p
- hsa-miR-7111-5p
- hsa-miR-7155-5p
- hsa-miR-758-3p
- hsa-miR-8054
- hsa-miR-8089
- hsa-miR-877-3p
- hsa-miR-93-5p
